Metabolic Syndrome X
Homo sapiens, Harmonizome dataset CTD Gene-Disease Associations

OMIM mapping confirmed by DO. [SN]. (Human Disease Ontology, DOID_14221)

Link: http://ctdbase.org/detail.go?type=disease&acc=MESH:D024821
Set type: disease
Association: gene-disease associations by manual literature curation
Measurement: association by literature curation

Genes (150):
IL18, CRP, SHBG, HTR2C, LBP, HMGA1, CCL2, ADIPOQ, PON1, TRIB3, INS, NR1I2, NR1I3, LEP, IL6, NOS3, RETN, NEIL1, SIRT1, SREBF1, TNF, FASN, AGT, LPL, PPARG,
CAT, ALB, CYP1A1, CYP11B2, NCF1, EDN1, RELA, MAPK1, NOS2, IL1B, APOC3, HMGCR, ABCB11, TGFB1, APOB, CASP3, SOD1, FOS, PTGS2, IGF1, MAPK3, SCARB1, VCAM1, CYP1B1, CYP1A2,
CEBPA, TP53, NFKB1, SERPINE1, LDLR, CREB1, CD36, GSK3B, APOE, PPARA, PPARGC1A, BCL2, GCG, AKT1, HMOX1, HSP90AA1, CP, AHR, ADIPOR2, BDNF, SOD2, ABCB1, CYBB, NPPB, UCP1,
MMP2, IFNG, ABCG1, CEBPB, KCNH2, ME1, NR3C1, NEDD4, HSPA5, BAX, TH, CYP3A4, HGF, LEPR, CPT1A, GOT2, CROT, CCL3, FABP4, TIMP2, MYC, VEGFA, JUN, NOX4, NR1H3,
EGR1, FAS, GSTP1, FN1, PRKAA2, GFAP, INSR, ICAM1, REN, ALAD, ABCA1, NFE2L2, UCP3, CCL5, EDNRA, FGF9, PYY, SPP1, APOA1, G6PD, CDKN1A, NRF1, NFKBIA, NPPA, XDH,
PON2, CFD, SLC2A9, CPT2, GPAM, CXCL8, PLP1, NPY, SLC2A4, CCK, SGK1, CALM1, CCND1, APP, PCNA, IL10, HIF1A, ATF4, PRL, ID2, DRD2, PTH1R, CDK2, CYP2E1, KLK1
